Organism: Mus musculus
Source: ChIP-Atlas target genes
Method: ChIP-seq peaks within 1 kb of the transcription start site, averaged over public experiments; at most 1,000 genes are listed

Genes ranked by mean peak score (148):
Asmt, Ccr1l1, Dux, Sfi1, Or51ab3, Slc43a3, Commd6, Kansl3, Or13a1, Pdcd1lg2, D830030K20Rik, Dnajc5b, Apol7a, Mfap2, Or2y8, Or10d5j, Mrpl44, Zfp981, Cyp2j8, Adh6a, Esp24, Gprc6a, Cfap206, Adh4, Myog,
Cd1d2, Ugt1a1, Cd48, Qtman, Sp140l1, Tamm41, Garin1a, Tmbim7, Klf12, Dock9, 4930590J08Rik, Btg3, Rnase2a, Ifit1bl1, Psma2, Psg16, Tc2n, Tpte, Rp1, Or6z1, Fmo2, Sprr2a2, Sprr2a1, Slc9a3, Slc16a2,
Ccr3, Zfp112, Wdr41, Or11g7, H2al1i, H2al1f, H2al1d, H2al1c, H2al1a, Gzmc, Gm10408, Dnase2b, 1810009J06Rik, Gm3383, Psmb6, Lce3c, Gm34650, Tdpoz3, Rnf181, H2-T3, Alyreffm13, Alyreffm14, Alyreffm10, Alyreffm17, Alyreffm16,
Gm21293, Alyreffm15, Tespa1, Or5g26, Or5an1, Or4a75, Klk1b22, Clec2d, Gm904, Sp110, Kir3dl1, Gramd1c, Zfp354c, Tgtp2, Msrb2, Ckap5, Aldh9a1, Vmn1r51, Tmem17, Ssxb1, Lztfl1, Cfap97d2, Chil5, Vmn1r81, Rrp7a,
Daw1, Chmp3, Gm5797, Tmem181a, Zfand2a, Vash1, Smr3a, Or4k15c, Or13a20, Or1e19, Glyatl3, Ndufb4c, Or1o1, Ca13, 4930512M02Rik, Vps36, Cflar, Elp6, Trat1, Emcn, Csf2rb, Actbl2, Rplp0, Naip7, Fmo13,
Defb9, Eif4a3l1, Gm13271, Vmn1r4, Gins2, Ugt2b1, Rbms2, Elobl, Shh, Muc5ac, Cav1, Bmi1, Nrp2, Pdgfra, Pax7, Kit, S100a1, Itih3, Esrp1, Ccne1, Ctbp2, Ptch1, Cdh1

Factor: Gli1 (GLI-Kruppel family member GLI1)
